Curated Gene Ontology annotations of one organism
Evidence codes: EXP inferred from experiment; IDA direct assay; IMP mutant phenotype; ISS sequence or structural similarity

auxin-activated signaling pathway (biological process, GO:0009734)
- LOC112275878 (Uncharacterized protein): involved in, ISS
- LOC112276627 (Uncharacterized protein): involved in, ISS

cellular hyperosmotic salinity response (biological process, GO:0071475)
- ENA1 (Sodium/potassium exporting P-type ATPase 1): involved in, IMP PMID:17556514

chloroplast avoidance movement (biological process, GO:0009903)
- PHY1 (Phytochrome 1): involved in, IDA PMID:17662030

diterpenoid biosynthetic process (biological process, GO:0016102)
- CPS/KS (Ent-kaurene synthase CPS/KS, chloroplastic): involved in, IDA PMID:17064690

ent-kaurene biosynthetic process (biological process, GO:0033332)
- CPS/KS: involved in, IDA PMID:17064690; involved in, IDA PMID:26248039; involved in, IMP PMID:26248039

glucuronoxylan biosynthetic process (biological process, GO:0010417)
- GT47A (Probable glucuronosyltransferase 47 A): involved in, ISS

long-chain fatty acid biosynthetic process (biological process, GO:0042759)
- DES5 (Acyl-lipid (8-3)-desaturase): involved in, IDA PMID:16728405

pattern recognition receptor signaling pathway (biological process, GO:0002221)
- MPK4a (Mitogen-activated protein kinase 4a): involved in, IDA PMID:27268428
- MPK4b (Mitogen-activated protein kinase 4b): involved in, IDA PMID:27268428

plant organ morphogenesis (biological process, GO:1905392)
- SOK4 (Protein SOSEKI 4): involved in, ISS
- SOK2 (Protein SOSEKI 2): involved in, ISS
- SOK1 (Protein SOSEKI 1): involved in, ISS
- SOK3 (Protein SOSEKI 3): involved in, ISS

plant-type secondary cell wall biogenesis (biological process, GO:0009834)
- GT47A: involved in, ISS

protein import into chloroplast stroma (biological process, GO:0045037)
- TOC125 (Translocase of chloroplast 125, chloroplastic): involved in, IDA PMID:15010601

protein polymerization (biological process, GO:0051258)
- SOK4: involved in, IDA PMID:32004461
- SOK2: involved in, IDA PMID:32004461
- SOK1: involved in, IDA PMID:32004461
- SOK3: involved in, IDA PMID:32004461

regulation of cell division (biological process, GO:0051302)
- SOK4: involved in, ISS
- SOK2: involved in, ISS
- SOK1: involved in, ISS
- SOK3: involved in, ISS

regulation of gene expression (biological process, GO:0010468)
- MPK4a: involved in, IMP PMID:27268428

response to chitin (biological process, GO:0010200)
- MKK1a (Mitogen-activated protein kinase kinase 1a): involved in, IMP PMID:27268428
- MEKK1a (Mitogen-activated protein kinase kinase kinase 1a): involved in, IMP PMID:27268428
- MEKK1b (Mitogen-activated protein kinase kinase kinase 1b): involved in, IMP PMID:27268428
- MKK1b (Mitogen-activated protein kinase kinase 1b): involved in, IMP PMID:27268428
- MKK1c (Mitogen-activated protein kinase kinase 1c): involved in, IMP PMID:27268428

sodium ion export across plasma membrane (biological process, GO:0036376)
- ENA1: involved in, IDA PMID:14617094; involved in, IDA PMID:21081109; involved in, IMP PMID:19757095

sodium ion homeostasis (biological process, GO:0055078)
- ENA1: involved in, IDA PMID:14617094; involved in, IDA PMID:21081109; involved in, IMP PMID:17556514

specification of plant organ axis polarity (biological process, GO:0090708)
- SOK4: involved in, ISS
- SOK2: involved in, ISS
- SOK1: involved in, ISS
- SOK3: involved in, ISS

unsaturated fatty acid biosynthetic process (biological process, GO:0006636)
- DES5: involved in, IDA PMID:16728405

xylan biosynthetic process (biological process, GO:0045492)
- GT47A: involved in, ISS

Golgi membrane (cellular component, GO:0000139)
- GT47A: located in, ISS

cytoplasm (cellular component, GO:0005737)
- GLB0 (Anaerobic nitrite reductase GLB0): located in, ISS
- MPK4a: located in, IDA PMID:27268428
- PHY1: located in, IDA PMID:17662030

nucleus (cellular component, GO:0005634)
- GLB0: located in, ISS
- MPK4a: located in, IDA PMID:27268428

plasma membrane (cellular component, GO:0005886)
- SOK4: located in, ISS
- CERK1 (Chitin elicitor receptor kinase 1): located in, ISS
- SOK2: located in, ISS
- MEKK1a: located in, ISS
- MEKK1b: located in, ISS
- SOK1: located in, ISS
- SOK3: located in, ISS
- ENA1: located in, IDA PMID:19757095

MAP kinase activity (molecular function, GO:0004707)
- MPK4a: enables, IDA PMID:27268428
- MPK4b: enables, IDA PMID:27268428

MAP kinase kinase kinase activity (molecular function, GO:0004709)
- MEKK1a: enables, ISS
- MEKK1b: enables, ISS

P-type sodium transporter activity (molecular function, GO:0008554)
- ENA1: enables, IDA PMID:14617094; enables, IDA PMID:21081109; enables, IMP PMID:21081109

adenosine kinase activity (molecular function, GO:0004001)
- ADK (Adenosine kinase): enables, ISS

ent-copalyl diphosphate synthase activity (molecular function, GO:0009905)
- CPS/KS: enables, IDA PMID:17064690; enables, IDA PMID:26248039

ent-isokaurene synthase activity (molecular function, GO:0034281)
- CPS/KS: enables, IDA PMID:26248039

ent-kaurene synthase activity (molecular function, GO:0009899)
- CPS/KS: enables, IDA PMID:17064690; enables, IDA PMID:26248039; enables, IMP PMID:26248039

ent-sandaracopimaradiene synthase activity (molecular function, GO:0034280)
- CPS/KS: enables, IDA PMID:26248039

fatty acid elongase activity (molecular function, GO:0009922)
- ELO1 (Elongase): enables, IDA PMID:23138714

glucuronoxylan glucuronosyltransferase activity (molecular function, GO:0080116)
- GT47A: enables, ISS

inositol hexakisphosphate binding (molecular function, GO:0000822)
- LOC112275878: enables, ISS
- LOC112276627: enables, ISS

oxidoreductase activity, acting on paired donors, with oxidation of a pair of donors resulting in the reduction of molecular oxygen to two molecules of water (molecular function, GO:0016717)
- DES5: enables, IDA PMID:16728405

phenylalanine 4-monooxygenase activity (molecular function, GO:0004505)
- PHYPA_011502 (Phenylalanine 4-monooxygenase, chloroplastic): enables, EXP PMID:20959559

phosphoglycerate kinase activity (molecular function, GO:0004618)
- P80659 (Phosphoglycerate kinase, chloroplastic): enables, ISS

protein homodimerization activity (molecular function, GO:0042803)
- SOK4: enables, ISS
- SOK2: enables, ISS
- SOK1: enables, ISS
- SOK3: enables, ISS

protein serine kinase activity (molecular function, GO:0106310)
- CERK1: enables, ISS
- MKK1a: enables, ISS
- MEKK1a: enables, ISS
- MEKK1b: enables, ISS
- MPK4a: enables, EXP PMID:27268428
- MKK1b: enables, ISS
- MPK4b: enables, EXP PMID:27268428
- SRK2A (Serine/threonine-protein kinase SRK2A): enables, EXP PMID:27268428
- MKK1c: enables, ISS

protein tyrosine kinase activity (molecular function, GO:0004713)
- MKK1a: enables, ISS
- MKK1b: enables, ISS
- MKK1c: enables, ISS

terpene synthase activity (molecular function, GO:0010333)
- CPS/KS: enables, IDA PMID:17064690

Organism: Physcomitrium patens
